Phenotype: Orofacial cleft
Species: Homo sapiens
Database: Human Phenotype Ontology gene annotations
Description: The presence of a cleft (gap, opening, or groove) in the oral cavity, including cleft of the upper lip and/or cleft of the palate. Cleft of the upper lip is visible as a groove or fissure in the lip, most frequently due to a congenital failure of the maxillary and median nasal processes to fuse. Cleft palate is characterized by a grooved depression or fissure in the roof of the mouth, most often resulting from a congenital failure of the palate to fuse properly. Clefts of the lip and palate can occur individually or together. It is preferable to code each defect separately.
Identifier: HP:0000202
Synonyms: Cleft of the mouth; Oral cleft; Oral clefting
Parent terms: is a Abnormal oral cavity morphology; is a Craniofacial cleft
Child terms with annotated genes: Cleft palate (649); Cleft maxillary alveolar ridge (4); Non-midline cleft of the upper lip (54)
Further genes annotated only to more specific terms: 552

Genes with this phenotype in their diseases (136):
- ACTB (actin beta): Baraitser-Winter syndrome 1 (OMIM:243310, occasional); Developmental malformations-deafness-dystonia syndrome (ORPHA:79107, very frequent)
- ACTG1 (actin gamma 1): Baraitser-winter syndrome 2 (OMIM:614583, occasional)
- AHI1 (Abelson helper integration site 1): Isolated Joubert syndrome (ORPHA:475, occasional); Joubert syndrome with ocular anomaly (ORPHA:220493, occasional)
- ARHGAP29 (Rho GTPase activating protein 29): Cleft lip/palate (ORPHA:199306, frequent)
- ARHGEF38 (Rho guanine nucleotide exchange factor 38): Cleft lip/palate (ORPHA:199306, frequent)
- ARL13B (ARF like GTPase 13B): Isolated Joubert syndrome (ORPHA:475, occasional)
- ARL3 (ARF like GTPase 3): Isolated Joubert syndrome (ORPHA:475, occasional)
- ARL6IP6 (ARF like GTPase 6 interacting protein 6): Cutis marmorata telangiectatica congenita (ORPHA:1556, occasional)
- ARMC9 (armadillo repeat containing 9): Isolated Joubert syndrome (ORPHA:475, occasional)
- B9D1 (B9 domain containing 1): Isolated Joubert syndrome (ORPHA:475, occasional)
- B9D2 (B9 domain containing 2): Isolated Joubert syndrome (ORPHA:475, occasional)
- BCOR (BCL6 corepressor): microphthalmia, syndromic 1 (OMIM:309800); Microphthalmia, Lenz type (ORPHA:568, frequent)
- BMP4 (bone morphogenetic protein 4): Cleft lip/palate (ORPHA:199306, frequent)
- CBY1 (chibby 1, beta catenin antagonist): Isolated Joubert syndrome (ORPHA:475, occasional)
- CC2D2A (coiled-coil and C2 domain containing 2A): Joubert syndrome with hepatic defect (ORPHA:1454, occasional)
- CCDC22 (CCC complex scaffolding subunit CCDC22): 3C syndrome (ORPHA:7, occasional)
- CDH1 (cadherin 1): Cleft lip/palate (ORPHA:199306, frequent)
- CDON (cell adhesion associated, oncogene regulated): Microform holoprosencephaly (ORPHA:280200, occasional)
- CEP104 (centrosomal protein 104): Isolated Joubert syndrome (ORPHA:475, occasional)
- CEP120 (centrosomal protein 120): Isolated Joubert syndrome (ORPHA:475, occasional); Joubert syndrome with ocular anomaly (ORPHA:220493, occasional)
- CEP41 (centrosomal protein 41): Isolated Joubert syndrome (ORPHA:475, occasional); Joubert syndrome with ocular anomaly (ORPHA:220493, occasional)
- CHRNG (cholinergic receptor nicotinic gamma subunit): Autosomal recessive multiple pterygium syndrome (ORPHA:2990, frequent)
- CHUK (component of inhibitor of nuclear factor kappa B kinase complex): cocoon syndrome (OMIM:613630, 2/2)
- COBLL1 (cordon-bleu WH2 repeat protein like 1): Cleft lip/palate (ORPHA:199306, frequent)
- COLEC10 (collectin subfamily member 10): 3MC syndrome (ORPHA:293843, frequent)
- COLEC11 (collectin subfamily member 11): 3MC syndrome (ORPHA:293843, frequent)
- CPLANE1 (ciliogenesis and planar polarity effector complex subunit 1): Isolated Joubert syndrome (ORPHA:475, occasional)
- CPLX1 (complexin 1): Wolf-Hirschhorn syndrome (OMIM:194190, frequent)
- CRIPTO (cripto, EGF-CFC family member): Microform holoprosencephaly (ORPHA:280200, occasional)
- CSPP1 (centrosome and spindle pole associated protein 1): Isolated Joubert syndrome (ORPHA:475, occasional)
- CTBP1 (C-terminal binding protein 1): Wolf-Hirschhorn syndrome (OMIM:194190, frequent)
- DDX3X (DEAD-box helicase 3 X-linked): X-linked intellectual disability-hypotonia-movement disorder syndrome (ORPHA:457260, occasional)
- DISP1 (dispatched RND transporter family member 1): Microform holoprosencephaly (ORPHA:280200, occasional)
- DLG1 (discs large MAGUK scaffold protein 1): Cleft lip/palate (ORPHA:199306, frequent)
- DLL1 (delta like canonical Notch ligand 1): Microform holoprosencephaly (ORPHA:280200, occasional)
- DLX4 (distal-less homeobox 4): Cleft lip/palate (ORPHA:199306, frequent)
- DPYSL5 (dihydropyrimidinase like 5): 3C syndrome (ORPHA:7, occasional)
- DVL1 (dishevelled segment polarity protein 1): autosomal dominant Robinow syndrome 1 (OMIM:180700)
- EDA (ectodysplasin A): Oligodontia (ORPHA:99798, occasional)
- EDARADD (EDAR associated via death domain): Oligodontia (ORPHA:99798, occasional)
- EFNB1 (ephrin B1): Craniofrontonasal dysplasia (ORPHA:1520, frequent)
- EMG1 (EMG1 N1-specific pseudouridine methyltransferase): Bowen-Conradi syndrome (ORPHA:1270, occasional)
- EPCAM (epithelial cell adhesion molecule): Congenital tufting enteropathy (ORPHA:92050, very rare)
- ESCO2 (establishment of sister chromatid cohesion N-acetyltransferase 2): Juberg-Hayward syndrome (ORPHA:2319, frequent)
- FGD1 (FYVE, RhoGEF and PH domain containing 1): Aarskog-Scott syndrome (ORPHA:915, occasional)
- FGF10 (fibroblast growth factor 10): Lacrimoauriculodentodigital syndrome (ORPHA:2363, very rare)
- FGF8 (fibroblast growth factor 8): Microform holoprosencephaly (ORPHA:280200, occasional)
- FGFR1 (fibroblast growth factor receptor 1): Microform holoprosencephaly (ORPHA:280200, occasional); Oligodontia (ORPHA:99798, occasional)
- FGFR2 (fibroblast growth factor receptor 2): Lacrimoauriculodentodigital syndrome (ORPHA:2363, very rare)
- FGFR3 (fibroblast growth factor receptor 3): Lacrimoauriculodentodigital syndrome (ORPHA:2363, very rare)
- FGFRL1 (fibroblast growth factor receptor like 1): Wolf-Hirschhorn syndrome (OMIM:194190, frequent)
- FOXH1 (forkhead box H1): Microform holoprosencephaly (ORPHA:280200, occasional)
- FRAS1 (Fraser extracellular matrix complex subunit 1): Fraser syndrome (ORPHA:2052, occasional)
- FREM2 (FRAS1 related extracellular matrix 2): Fraser syndrome (ORPHA:2052, occasional)
- FUZ (fuzzy planar cell polarity protein): Caudal regression syndrome (ORPHA:3027, occasional)
- GAS1 (growth arrest specific 1): Microform holoprosencephaly (ORPHA:280200, occasional)
- GLI2 (GLI family zinc finger 2): Microform holoprosencephaly (ORPHA:280200, occasional)
- GNA11 (G protein subunit alpha 11): Cutis marmorata telangiectatica congenita (ORPHA:1556, occasional)
- GREM2 (gremlin 2, DAN family BMP antagonist): Oligodontia (ORPHA:99798, occasional)
- GRIP1 (glutamate receptor interacting protein 1): Fraser syndrome (ORPHA:2052, occasional)
- HYLS1 (HYLS1 centriolar and ciliogenesis associated): Isolated Joubert syndrome (ORPHA:475, occasional)
- IFT172 (intraflagellar transport 172): short-rib thoracic dysplasia 10 with or without polydactyly (OMIM:615630, occasional)
- IFT74 (intraflagellar transport 74): Isolated Joubert syndrome (ORPHA:475, occasional)
- IKBKG (inhibitor of nuclear factor kappa B kinase regulatory subunit gamma): Incontinentia pigmenti (ORPHA:464, occasional)
- INPP5E (inositol polyphosphate-5-phosphatase E): Isolated Joubert syndrome (ORPHA:475, occasional); Joubert syndrome with ocular anomaly (ORPHA:220493, occasional); Joubert syndrome with hepatic defect (ORPHA:1454, occasional)
- IPO8 (importin 8): Loeys-Dietz syndrome (ORPHA:60030, frequent)
- IRF6 (interferon regulatory factor 6): Cleft lip/palate (ORPHA:199306, frequent); Oligodontia (ORPHA:99798, occasional)
- KATNIP (katanin interacting protein): Isolated Joubert syndrome (ORPHA:475, occasional)
- KDM6A (lysine demethylase 6A): Kabuki syndrome (ORPHA:2322, frequent)
- KIAA0586 (KIAA0586): Isolated Joubert syndrome (ORPHA:475, occasional)
- KIAA0753 (KIAA0753): Isolated Joubert syndrome (ORPHA:475, occasional)
- KMT2D (lysine methyltransferase 2D): Kabuki syndrome (ORPHA:2322, frequent)
- LETM1 (leucine zipper and EF-hand containing transmembrane protein 1): Wolf-Hirschhorn syndrome (OMIM:194190, frequent)
- LRP6 (LDL receptor related protein 6): Oligodontia (ORPHA:99798, occasional)
- MASP1 (MBL associated serine protease 1): 3MC syndrome (ORPHA:293843, frequent)
- MED12 (mediator complex subunit 12): Hardikar syndrome (ORPHA:1415, very frequent)
- MKS1 (MKS transition zone complex subunit 1): Isolated Joubert syndrome (ORPHA:475, occasional); Joubert syndrome with ocular anomaly (ORPHA:220493, occasional)
- MSX1 (msh homeobox 1): Cleft lip/palate (ORPHA:199306, frequent); Oligodontia (ORPHA:99798, occasional)
- MYH3 (myosin heavy chain 3): Autosomal recessive multiple pterygium syndrome (ORPHA:2990, frequent)
- NAA10 (N-alpha-acetyltransferase 10, NatA catalytic subunit): microphthalmia, syndromic 1 (OMIM:309800); Microphthalmia, Lenz type (ORPHA:568, frequent)
- NECTIN1 (nectin cell adhesion molecule 1): Cleft lip/palate (ORPHA:199306, frequent)
- NODAL (nodal growth differentiation factor): Microform holoprosencephaly (ORPHA:280200, occasional)
- NPHP1 (nephrocystin 1): Joubert syndrome with renal defect (ORPHA:220497, occasional)
- NSD2 (nuclear receptor binding SET domain protein 2): Wolf-Hirschhorn syndrome (OMIM:194190, frequent)
- NUP188 (nucleoporin 188): sandestig-stefanova syndrome (OMIM:618804, 1/2)
- NXN (nucleoredoxin): Autosomal recessive Robinow syndrome (ORPHA:1507, occasional)
- OFD1 (OFD1 centriole and centriolar satellite protein): Isolated Joubert syndrome (ORPHA:475, occasional)
- PAX3 (paired box 3): Waardenburg syndrome type 1 (OMIM:193500)
- PAX9 (paired box 9): Oligodontia (ORPHA:99798, occasional)
- PDE6D (phosphodiesterase 6D): Isolated Joubert syndrome (ORPHA:475, occasional)
- PDGFRA (platelet derived growth factor receptor alpha): Cleft lip/palate (ORPHA:199306, frequent)
- PHF6 (PHD finger protein 6): Borjeson-Forssman-Lehmann syndrome (ORPHA:127, occasional)
- PHF8 (PHD finger protein 8): X-linked intellectual disability, Siderius type (ORPHA:85287, very frequent)
- PIBF1 (progesterone immunomodulatory binding factor 1): Isolated Joubert syndrome (ORPHA:475, occasional)
- PTCH1 (patched 1): Microform holoprosencephaly (ORPHA:280200, occasional); Gorlin syndrome (ORPHA:377, occasional); Monosomy 9q22.3 syndrome (ORPHA:77301, very frequent)
- PTCH2 (patched 2): Gorlin syndrome (ORPHA:377, occasional)
- RAI1 (retinoic acid induced 1): Smith-Magenis syndrome (OMIM:182290, occasional)
- RIC1 (RIC1 partner of RAB6A GEF complex): Cleft lip/palate (ORPHA:199306, frequent)
- ROR2 (ROR family WNT receptor 2): autosomal recessive Robinow syndrome (OMIM:268310, 5/22); Autosomal recessive Robinow syndrome (ORPHA:1507, occasional)
- RPGRIP1L (RPGRIP1 like): Joubert syndrome with renal defect (ORPHA:220497, occasional); Joubert syndrome with hepatic defect (ORPHA:1454, occasional)
- RSPO2 (R-spondin 2): Tetraamelia-multiple malformations syndrome (ORPHA:3301, very frequent)
- SHH (sonic hedgehog signaling molecule): microphthalmia, isolated, with coloboma 5 (OMIM:611638, occasional); Microform holoprosencephaly (ORPHA:280200, occasional)
- SIX3 (SIX homeobox 3): Microform holoprosencephaly (ORPHA:280200, occasional)
- SMAD2 (SMAD family member 2): Loeys-Dietz syndrome (ORPHA:60030, frequent)
- SMAD3 (SMAD family member 3): Loeys-Dietz syndrome (ORPHA:60030, frequent)
- SPECC1L (sperm antigen with calponin homology and coiled-coil domains 1 like): SPECC1L-related hypertelorism syndrome (ORPHA:1519, occasional)
- STAG1 (STAG1 cohesin complex component): STAG1-related intellectual disability-facial dysmorphism-gastroesophageal reflux syndrome (ORPHA:502434, occasional)
- SUCLG1 (succinate-CoA ligase GDP/ADP-forming subunit alpha): Fatal infantile lactic acidosis with methylmalonic aciduria (ORPHA:17, very rare)
- SUFU (SUFU negative regulator of hedgehog signaling): Isolated Joubert syndrome (ORPHA:475, occasional); Microform holoprosencephaly (ORPHA:280200, occasional); Gorlin syndrome (ORPHA:377, occasional)
- SUMO1 (small ubiquitin like modifier 1): Oligodontia (ORPHA:99798, occasional)
- TBX4 (T-box transcription factor 4): Tetraamelia-multiple malformations syndrome (ORPHA:3301, very frequent)
- TCTN1 (tectonic family member 1): Isolated Joubert syndrome (ORPHA:475, occasional)
- TCTN2 (tectonic family member 2): Isolated Joubert syndrome (ORPHA:475, occasional)
- TCTN3 (tectonic family member 3): Isolated Joubert syndrome (ORPHA:475, occasional); Orofaciodigital syndrome type 4 (ORPHA:2753, very frequent)
- TFAP2A (transcription factor AP-2 alpha): Branchio-oculo-facial syndrome (ORPHA:1297, occasional)
- TGFA (transforming growth factor alpha): Oligodontia (ORPHA:99798, occasional)
- TGFB2 (transforming growth factor beta 2): Loeys-Dietz syndrome (ORPHA:60030, frequent)
- TGFB3 (transforming growth factor beta 3): Loeys-Dietz syndrome (ORPHA:60030, frequent)
- TGFBR1 (transforming growth factor beta receptor 1): Loeys-Dietz syndrome (ORPHA:60030, frequent)
- TGFBR2 (transforming growth factor beta receptor 2): Loeys-Dietz syndrome (ORPHA:60030, frequent)
- TGIF1 (TGFB induced factor homeobox 1): Microform holoprosencephaly (ORPHA:280200, occasional)
- TMEM218 (transmembrane protein 218): Isolated Joubert syndrome (ORPHA:475, occasional)
- TMEM237 (transmembrane protein 237): Isolated Joubert syndrome (ORPHA:475, occasional); Joubert syndrome with renal defect (ORPHA:220497, occasional)
- TMEM67 (transmembrane protein 67): Isolated Joubert syndrome (ORPHA:475, occasional); Joubert syndrome with hepatic defect (ORPHA:1454, occasional)
- TOGARAM1 (TOG array regulator of axonemal microtubules 1): Isolated Joubert syndrome (ORPHA:475, occasional)
- TP63 (tumor protein p63): Cleft lip/palate (ORPHA:199306, frequent); ADULT syndrome (OMIM:103285); EEC syndrome (ORPHA:1896, frequent)
- VANGL1 (VANGL planar cell polarity protein 1): Caudal regression syndrome (ORPHA:3027, occasional)
- VPS35L (VPS35 endosomal protein sorting factor like): 3C syndrome (ORPHA:7, occasional)
- WASHC5 (WASH complex subunit 5): 3C syndrome (ORPHA:7, occasional)
- WHCR (Wolf-Hirschhorn syndrome): Wolf-Hirschhorn syndrome (OMIM:194190, frequent)
- WNT10A (Wnt family member 10A): Oligodontia (ORPHA:99798, occasional)
- WNT10B (Wnt family member 10B): Oligodontia (ORPHA:99798, occasional)
- WNT3 (Wnt family member 3): Tetraamelia-multiple malformations syndrome (ORPHA:3301, very frequent)
- WNT4 (Wnt family member 4): SERKAL syndrome (ORPHA:139466, frequent)
- WNT5A (Wnt family member 5A): autosomal dominant Robinow syndrome 1 (OMIM:180700)
- ZIC2 (Zic family zinc finger 2): Microform holoprosencephaly (ORPHA:280200, occasional); holoprosencephaly 5 (OMIM:609637, 7/69)

Genes in whose patients this phenotype was looked for and not seen (2):
- THOC2 (THO complex subunit 2): arthrogryposis multiplex congenita-7, X-linked (OMIM:301127, 0/2)
- WDPCP (WD repeat containing planar cell polarity effector): heart defect - tongue hamartoma - polysyndactyly syndrome (OMIM:217085, 0/1)
